MP:0001650 abnormal seizure response to electrical stimulation
Mus musculus, Enrichr library MGI Mammalian Phenotype 2017

Set type: genes associated with a phenotype

Genes (13):
- Kcnq3 (potassium voltage-gated channel, subfamily Q, member 3)
- Kcnq2 (potassium voltage-gated channel, subfamily Q, member 2)
- Akt3 (Akt serine/threonine kinase 3)
- Scn9a (sodium channel, voltage-gated, type IX, alpha)
- Hexb (hexosaminidase B)
- Prickle1 (prickle planar cell polarity protein 1)
- Syn1 (synapsin I)
- Prickle2 (prickle planar cell polarity protein 2)
- Htr7 (5-hydroxytryptamine (serotonin) receptor 7)
- Celf4 (CUGBP, Elav-like family member 4)
- Hrh2 (histamine receptor H2)
- Fosb (Fos B proto-oncogene, AP-1 transcription factor subunit)
- Dnm1 (dynamin 1)
